Structure: antennal lobe glomerulus VP4
Species: Drosophila melanogaster
Database: Alliance of Genome Resources curated wild-type expression
Description: Ventro-posterior glomerulus of the adult antennal lobe. It lies dorsoposterior to glomerulus VP3, ventral to DP1.
Identifier: FBbt:00110865
Synonyms: antennal glomerulus VP4; arm glomerulus; dry glomerulus; dry-air glomerulus
Parent terms: is a antennal lobe glomerulus VP; is a adult hygrosensory antennal lobe glomerulus

Genes expressed here (1):
- Ir40a (Ionotropic receptor 40a): (adult stage, in situ reporter) PMID:28621663
